Organism: Homo sapiens
Source: Harmonizome dataset TargetScan Predicted Conserved microRNA Targets
Set type: microRNA
Association: target gene-microRNA associations predicted using conserved miRNA seed sequences
Measurement: association by computational motif search

Genes (4):
- CACNG6 (calcium voltage-gated channel auxiliary subunit gamma 6)
- SAR1B (secretion associated Ras related GTPase 1B)
- TCF4 (transcription factor 4)
- SERBP1 (SERPINE1 mRNA binding protein 1)

Gene list: hsa-miR-1282
microRNA 1282. microRNAs (miRNAs) are short (20-24 nt) non-coding RNAs that are involved in post-transcriptional regulation of gene expression in multicellular organisms by affecting both the stability and translation of mRNAs. miRNAs are transcribed by RNA polymerase II as part of capped and polyadenylated primary transcripts (pri-miRNAs) that can be either protein-coding or non-coding. The primary transcript is cleaved by the Drosha ribonuclease III enzyme to produce an approximately 70-nt stem-loop precursor miRNA (pre-miRNA), which is further cleaved by the cytoplasmic Dicer ribonuclease to generate the mature miRNA and antisense miRNA star (miRNA*) products. The mature miRNA is incorporated into a RNA-induced silencing complex (RISC), which recognizes target mRNAs through imperfect base pairing with the miRNA and most commonly results in translational inhibition or destabilization of the target mRNA. The RefSeq represents the predicted microRNA stem-loop. [provided by RefSeq, Sep 2009] (NCBI Entrez Gene Database, 100302254)
Link: http://www.targetscan.org/cgi-bin/targetscan/vert_70/targetscan.cgi?mirg=hsa-miR-1282
